# chr9 36823539 36893531

Organism: Homo sapiens
Source: miEAA, miRBase Cluster precursor

microRNAs (3):
- hsa-mir-4540
- hsa-mir-4476
- hsa-mir-4475
